Organism: Saccharomyces cerevisiae S288C
Source: Alliance of Genome Resources disease annotations
Evidence codes: IEA electronic annotation

Associated genes (2):
- MET12 (methylenetetrahydrofolate reductase (NAD(P)H) MET12): implicated via orthology, IEA based on MTHFR (Hsa)
- MET13 (methylenetetrahydrofolate reductase (NAD(P)H) MET13): implicated via orthology, IEA based on MTHFR (Hsa)

Disease: nephrosclerosis
Hardening of the KIDNEY due to infiltration by fibrous connective tissue (FIBROSIS), usually caused by renovascular diseases or chronic HYPERTENSION. Nephrosclerosis leads to renal ISCHEMIA.
Identifier: DOID:11664
Synonyms: Nephroscleroses; renal sclerosis
Parent terms: is a renal hypertension; is a kidney disease
